# neuron projection morphogenesis (GO:0048812)

Organism: Drosophila melanogaster
Source: FlyEnrichr library GO Biological Process 2018
Set type: genes annotated to a Gene Ontology biological process

Genes (140):
ab Abl Actbeta amos AMPKalpha Appl ara Arpc1 ash2 ben beta-Spec betaTub60D br Brd7-9 brm bsk Cdc42 Cdk5 CG10257 CG10431 CG11398 CG11584 CG14883 CG17118 CG2116
CG31871 CG32137 CG32564 CG4829 CG6701 CG9705 ci ckn cnc comm CSN5 ct Cul3 cwo Dark Dcr-1 Dhc64C Dlic dom Drgx Dscam2 E(spl)m8-HLH EcR fax Fmr1
foxo fra fru ftz-f1 futsch GckIII Gclc gcm gcm2 GlnRS GlyRS ham Hand Hem hid Ire1 jim kay Khc kn lola Mbs mfas mid Mob4
msn Mtp myd Nak ninaG Nrg Nrt nub nudE Optix p120ctn path pdm3 pho Pi3K92E pira Poxm prel prominin-like pros Prosap Ptp69D pum Pura put
Rel retn Rfx rho Rho1 rictor robl robo1 RunxA S6k SCAR Scm scro Sema1a seq sff shot shrb sick Sin1 sli SMC1 Smox sn Snoo
Sox14 ssh stan Sumo Tbcd TER94 mTor trc Trim9 TrpRS tum usp Vav velo wit
